Organism: Homo sapiens
Source: GenCC gene-disease validity submissions

Genes (1):
- PMS2 (PMS1 homolog 2, mismatch repair system component): strong (autosomal dominant, Genomics England PanelApp); strong (autosomal dominant, Labcorp Genetics (formerly Invitae)) PMID:9328148 PMID:15256438; definitive (autosomal dominant, G2P) PMID:14756672 PMID:15887124

Disease: Lynch syndrome 4
Identifier: MONDO:0013699
